BL1690 (MAD1L1)
Homo sapiens, Harmonizome dataset NURSA Protein Complexes

Set type: protein complex
Association: protein-protein complex associations by identification of protein in complex recovered using IP-MS
Measurement: protein complex by immuno-precipitation followed by mass spectrometry

Genes (373):
ACLY, ACTB, ACTC1, ACTL6A, ADNP, AHNAK, AHNAK2, AHSA1, ALDOA, ALYREF, ANKRD62, ANLN, ANXA1, ANXA2, AP3S1, API5, ARCN1, ARFGAP1, ARFGAP3, ARHGEF2, BAG2, CAD, CANX, CAPZA1, CBX8,
CCAR2, CCT2, CCT3, CCT4, CCT5, CCT6A, CCT7, CCT8, CDC42EP4, CDK7, CDK9, CHERP, CHMP2A, CHTF18, CKAP5, CLASP1, CLASP2, CLINT1, CLTC, CLTCL1, CNN2, CNOT1, CNOT10, CNOT11, CNOT12,
CNOT3, CNOT9, COPG1, COPZ1, CPSF7, CSE1L, CSRP1, CSTA, CTNND1, CTTN, DCD, DDB1, DDIT4, DDX17, DDX19A, DDX39A, DDX3X, DDX3Y, DDX42, DDX46, DDX5, DDX52, DENR, DHX15, DHX9,
DIAPH3, DIDO1, DNAJA1, DNM2, DSG1, DSP, DYNC1H1, EEF1A1, EEF1A2, EEF1D, EEF1G, EEF2, EFTUD2, EIF2S1, EIF3CL, EIF3F, EIF4A1, EIF4A2, EIF4A3, EIF4G1, EIF4H, ELAVL1, ENO1, EP400, EPRS1,
ETFDH, FASN, FAT1, FDFT1, FEN1, FIP1L1, FLYWCH2, FNBP4, FTH1, FUBP1, GAPDH, GATAD2A, GATAD2B, GCN1, GEMIN5, GNL3L, GNPDA2, GPI, GTF2I, GTF3C5, HCFC1, HDAC1, HDLBP, HEATR5A, HLTF,
HNRNPA1, HNRNPD, HNRNPF, HNRNPH2, HNRNPK, HNRNPLL, HNRNPM, HNRNPU, HRNR, HSP90AA1, HSP90AB1, HSP90B1, HSPA1B, HSPA1L, HSPA5, HSPA6, HSPA8, HSPA9, HSPB1, HSPD1, HUWE1, HYOU1, IGFBP3, ILF2, INTS1,
INTS4, IPO5, IPO8, IQGAP1, KCTD9, KHDRBS1, KIF11, KIF14, KIF15, KIF23, KIFC1, KPNA1, KPNB1, LDHA, LDHB, LDLRAP1, LMNA, LMO7, MAD1L1, MAD2L1, MAGED2, MAP2K1, MAP2K2, MAPRE1, MATR3,
MBD3, MBNL2, MKI67, MOB1A, MROH2A, MSH2, MSH6, MTA2, MYH14, MYH9, NACA, NCAPD3, NDRG1, NEFM, NELFA, NELFB, NELFCD, NF1, NFATC2IP, NHP2, NIBAN2, NOLC1, NOP56, NPM1, NR2F6,
NUCLEOLIN, NUDC, NUMA1, NUP153, NUP155, NUP160, NUP214, NUP58, ORC4, OXSR1, PAFAH1B2, PARP1, PARVA, PATL1, PCBP1, PCBP2, PCDH8, PDCD6IP, PDS5A, PDXDC1, PEBP1, PGAM1, PGK1, PHGDH, PINK1,
PKM, PLOD1, PLOD3, PMVK, PNO1, POLD1, POLDIP3, POLR1E, PPIB, PPP1CC, PPP1R10, PRDX1, PRDX2, PRDX6, PRPF19, PRPF40A, PRPF8, PRRC2C, PSMD11, PTBP1, PUF60, PUM1, RAB7A, RACGAP1, RAD21,
RAD21L1, RAD50, RANBP2, RANGAP1, RAVER1, RBBP4, RBM10, RBM17, RBM25, RBM39, RBM4, RBMXL1, RCN1, RFC2, RFC3, RFC4, RFC5, RFX5, RIF1, RNH1, RPL10, RPL11, RPL13, RPL15, RPL19,
RPL23A, RPL3, RPL4, RPL7A, RPL8, RPLP0, RPRD2, RPS2, RPS27A, RPS3, RPS4Y1, RPS7, RPS8, RPSA, RRM2, RRN3, RUVBL1, RUVBL2, RXRB, S100A9, SAR1B, SCRIB, SCYL2, SEC16A, SEPTIN2,
SEPTIN7, SEPTIN9, SERBP1, SERPINB6, SET, SF3B3, SFN, SFPQ, SFR1, SHC1, SMARCA4, SMARCA5, SMARCC2, SMARCE1, SMC1A, SMC3, SND1, SNRNP200, SNRNP70, SNRPA1, SNRPB2, SRP68, SRRM2, SRSF7, STAT3,
STAT5A, SYMPK, TAF10, TANC2, TARDBP, TBC1D15, TBC1D8, TBL1XR1, TCOF1, TIMM44, TKT, TLN1, TNPO1, TOP2A, TOP2B, TPI1, TPR, TRIM28, TRIP11, TRIP13, TUBA1B, TUBA3E, TUBB, TUBB3, TUBB4B,
TUBB6, U2AF1, U2AF2, UBA1, UBE2K, USO1, VARS1, VIM, VPS13A, VPS13C, WAPL, WDR5, WDR82, XPO1, XRCC6, YKT6, YWHAE, YWHAG, YWHAQ, YWHAZ, ZNF451, ZNF560, ZNF598
